embryonic body morphogenesis
Xenopus tropicalis, Gene Ontology annotations

The process in which the anatomical structures of the embryonic soma are generated and organized.

Identifier: GO:0010172
Parent terms: is a body morphogenesis; is a embryonic morphogenesis
Aspect: biological process
Evidence codes: IMP mutant phenotype; ISS sequence or structural similarity

Genes annotated directly (37):
- arid4a (AT-rich interaction domain 4A): acts upstream of or within, IMP PMID:17112317
- baz1b (bromodomain adjacent to zinc finger domain 1B): acts upstream of or within, IMP PMID:17112317
- calhm2 (calcium homeostasis modulator 2): acts upstream of or within, IMP PMID:17112317
- cdk2ap2 (cyclin-dependent kinase 2 associated protein 2): acts upstream of or within, IMP PMID:17112317
- cep295 (centrosomal protein 295): acts upstream of or within, IMP PMID:17112317
- cpsf4 (cleavage and polyadenylation specific factor 4): acts upstream of or within, IMP PMID:17112317
- dock7 (dedicator of cytokinesis 7): acts upstream of or within, IMP PMID:17112317
- dync1li1 (dynein cytoplasmic 1 light intermediate chain 1): acts upstream of or within, IMP PMID:17112317
- dynlt1 (dynein light chain Tctex-type 1): acts upstream of or within, IMP PMID:17112317
- ext1 (exostosin glycosyltransferase 1): acts upstream of or within, IMP PMID:17112317
- fgfr3 (fibroblast growth factor receptor 3 (achondroplasia, thanatophoric dwarfism)): acts upstream of or within, IMP PMID:17112317
- fgfr4 (fibroblast growth factor receptor 4): acts upstream of or within, IMP PMID:17112317
- fuz (fuzzy planar cell polarity protein): acts upstream of or within, ISS
- kmt5b (lysine methyltransferase 5B): acts upstream of or within, IMP PMID:17112317
- lefty1 (left-right determination factor 1): acts upstream of or within, IMP PMID:17112317
- mark2 (microtubule affinity regulating kinase 2): acts upstream of or within, IMP PMID:17112317
- myo18b (myosin 18b): acts upstream of or within, IMP PMID:17112317
- ncaph2 (non-SMC condensin II complex subunit H2): acts upstream of or within, IMP PMID:17112317
- padi2 (peptidyl arginine deiminase 2): acts upstream of or within, IMP PMID:17112317
- pced1a (PC-esterase domain containing 1A): acts upstream of or within, IMP PMID:17112317
- pdss2 (decaprenyl diphosphate synthase subunit 2): acts upstream of or within, IMP PMID:17112317
- rtf2 (replication termination factor 2): acts upstream of or within, IMP PMID:17112317
- rxrb (retinoid X receptor beta): acts upstream of or within, IMP PMID:17112317
- skida1 (SKI/DACH domain containing 1): acts upstream of or within, IMP PMID:17112317
- smad10 (SMAD family member 10): acts upstream of or within, IMP PMID:17112317
- smad2 (SMAD family member 2): acts upstream of or within, IMP PMID:17112317
- smad3 (SMAD family member 3): acts upstream of or within, IMP PMID:17112317
- smad6 (SMAD family member 6): acts upstream of or within, IMP PMID:17112317
- smad9 (SMAD family member 9): acts upstream of or within, IMP PMID:17112317
- spice1 (spindle and centriole associated protein 1): acts upstream of or within, IMP PMID:17112317
- st13 (ST13, Hsp70 interacting protein): acts upstream of or within, IMP PMID:17112317
- suv39h2 (suppressor of variegation 3-9 homolog 2): acts upstream of or within, IMP PMID:17112317
- tgif1 (TGFB induced factor homeobox 1): acts upstream of or within, IMP PMID:17112317
- tsg101 (tumor susceptibility 101): acts upstream of or within, IMP PMID:17112317
- ubn2 (ubinuclein 2): acts upstream of or within, IMP PMID:17112317
- vhl (von Hippel-Lindau tumor suppressor): acts upstream of or within, IMP PMID:17112317
- znf326 (zinc finger protein 326): acts upstream of or within, IMP PMID:17112317
